PD137273
Homo sapiens, Probes & Drugs

Targets (4):
- EGFR (epidermal growth factor receptor): covalent; biochemical pActivity 6.88; cellular pActivity 7.34
- ERBB2 (erb-b2 receptor tyrosine kinase 2): covalent; biochemical pActivity 7.14; cellular pActivity 7.14
- ERBB4 (erb-b2 receptor tyrosine kinase 4): covalent; biochemical pActivity 8.52; cellular pActivity 8.52
- JAK3 (Janus kinase 3): cellular pActivity 5.15
